Relations of Homo sapiens ZNF317 in curated interaction databases, through Pathway Commons

ZNF317 interacts with ADARB2 (HPRD) [PMID 17000644]; AEN (IntAct/BioGRID) [PMID 25416956, 31515488]; ALDH18A1 (HPRD) [PMID 17000644]; ARID5B (HPRD) [PMID 17000644]; ASXL1 (BioGRID) [PMID 32683582]; BAHD1 (IntAct/BioGRID) [PMID 32296183]; BCKDK (HPRD) [PMID 17000644]; CCDC137 (BioGRID) [PMID 33961781]; CCDC140 (BioGRID) [PMID 33961781]; CENPV (HPRD) [PMID 17000644]; CHD2 (HPRD) [PMID 17000644]; CIB3 (IntAct/BioGRID) [PMID 32296183]; CLK2 (IntAct/BioGRID) [PMID 32296183]; CPNE2 (BioGRID) [PMID 33961781]; CUL3 (BioGRID) [PMID 35563538]; FAM120C (HPRD) [PMID 17000644]; GBP1 (BioGRID) [PMID 33961781]; GLI4 (BioGRID) [PMID 33961781]; GNL3 (BioGRID) [PMID 33961781]; H1-3 (BioGRID) [PMID 33961781]; H1-7 (BioGRID) [PMID 33961781]; HECTD3 (IntAct/BioGRID) [PMID 26186194, 28514442]; HNF4A (BIND) [PMID 14988562]; INO80B (HPRD) [PMID 17000644]; KRT40 (IntAct/BioGRID) [PMID 25416956].
ZNF317 interacts with KRTAP10-9 (IntAct/BioGRID) [PMID 25416956]; LLPH (BioGRID) [PMID 33961781]; MAGEB2 (BioGRID) [PMID 33961781]; MRPL30 (IntAct/BioGRID) [PMID 28514442]; MRPS18A (IntAct/BioGRID) [PMID 26186194, 28514442]; NKAPD1 (IntAct/BioGRID) [PMID 25416956, 31515488, 32296183]; NOP2 (BioGRID) [PMID 33961781]; NOTCH2 (BioGRID) [PMID 33961781]; NPW (BioGRID) [PMID 33961781]; OASL (BioGRID) [PMID 33961781]; OGT (HPRD) [PMID 17000644]; ONECUT1 (BIND) [PMID 14988562]; PARP12 (HPRD) [PMID 17000644]; PNMA8A (BioGRID) [PMID 33961781]; PPAN (IntAct/BioGRID) [PMID 28514442, 33961781]; PPP1R10 (HPRD) [PMID 17000644]; RBAK (HPRD) [PMID 17000644]; RBM10 (IntAct/BioGRID) [PMID 32296183]; RBM4 (IntAct/BioGRID) [PMID 28514442, 33961781]; RBMY1A1 (IntAct/BioGRID) [PMID 21516116, 25416956, 31515488, 32296183]; RBMY1F (IntAct/BioGRID) [PMID 32296183]; RBMY1J (IntAct/BioGRID) [PMID 32296183]; RNF4 (BioGRID) [PMID 29180619]; RPL13 (BioGRID) [PMID 26186194, 33961781]; RPL23A (BioGRID) [PMID 33961781].
ZNF317 interacts with RPL23AP32 (BioGRID) [PMID 33961781]; RPL26 (BioGRID) [PMID 26186194, 33961781]; RPL26L1 (IntAct/BioGRID) [PMID 26186194, 28514442]; RPL28 (BioGRID) [PMID 33961781]; RPL3 (BioGRID) [PMID 33961781]; RPL36 (BioGRID) [PMID 33961781]; RPL4 (BioGRID) [PMID 33961781]; RPL7A (BioGRID) [PMID 33961781]; RPLP0 (BioGRID) [PMID 33961781]; RPS2 (BioGRID) [PMID 33961781]; RPS3A (BioGRID) [PMID 26186194]; RREB1 (HPRD) [PMID 17000644]; RSBN1 (IntAct/BioGRID/HPRD) [PMID 17000644, 28514442, 33961781]; SCRIB (BioGRID) [PMID 33961781]; SPTBN1 (HPRD) [PMID 17000644]; SRP14 (BioGRID) [PMID 33961781]; SUMO1 (IntAct/HPRD) [PMID 17000644]; TLR6 (HPRD) [PMID 17000644]; TRIM28 (BioGRID) [PMID 33961781]; TUBA8 (IntAct/BioGRID) [PMID 26186194, 28514442]; VIRMA (BioGRID) [PMID 29507755]; WDR33 (HPRD) [PMID 17000644]; WDR46 (BioGRID) [PMID 28514442, 33961781]; YTHDC1 (BioGRID) [PMID 34048709]; ZBTB47 (BioGRID) [PMID 33961781].
ZNF317 interacts with ZBTB48 (IntAct/BioGRID) [PMID 32296183]; ZMYND11 (HPRD) [PMID 17000644]; ZNF174 (HPRD) [PMID 17000644]; ZNF408 (IntAct/BioGRID) [PMID 32296183]; ZNF467 (BioGRID) [PMID 33961781]; ZNF48 (BioGRID) [PMID 33961781]; ZNF524 (IntAct/BioGRID) [PMID 32296183]; ZNF592 (HPRD) [PMID 17000644]; ZNF648 (IntAct/BioGRID) [PMID 32296183]; ZNF668 (BioGRID) [PMID 33961781]; ZNF687 (HPRD) [PMID 17000644]; ZNF768 (HPRD) [PMID 17000644]; ZNF837 (IntAct) [PMID 32296183]; ZSCAN12 (HPRD) [PMID 17000644].